Gene set: sart1
Organism: Homo sapiens
Source: Harmonizome dataset GeneRIF Biological Term Annotations
Set type: biological term
Association: gene-biological term associations from literature-supported statements describing functions of genes
Measurement: association by literature curation
squamous cell carcinoma antigen recognized by T cells. This gene encodes two proteins, the SART1(800) protein expressed in the nucleus of the majority of proliferating cells, and the SART1(259) protein expressed in the cytosol of epithelial cancers. The SART1(259) protein is translated by the mechanism of -1 frameshifting during posttranscriptional regulation; its full-length sequence is not published yet. The two encoded proteins are thought to be involved in the regulation of proliferation. Both proteins have tumor-rejection antigens. The SART1(259) protein possesses tumor epitopes capable of inducing HLA-A2402-restricted cytotoxic T lymphocytes in cancer patients. This SART1(259) antigen may be useful in specific immunotherapy for cancer patients and may serve as a paradigmatic tool for the diagnosis and treatment of patients with atopy. The SART1(259) protein is found to be essential for the recruitment of the tri-snRNP to the pre-spliceosome in the spliceosome assembly pathway. [provided by RefSeq, Jul 2008] (NCBI Entrez Gene Database, 9092)

Genes (3):
- CASP8 (caspase 8)
- CFLAR (CASP8 and FADD like apoptosis regulator)
- SART1 (spliceosome associated factor 1, recruiter of U4/U6.U5 tri-snRNP)
